Term: keratosis follicularis
Species: Homo sapiens
Database: DISEASES (Jensen lab), knowledge channel; confidence from 1 to 5
Description: An autosomal dominantly inherited skin disorder characterized by warty malodorous papules that coalesce into plaques. It is caused by mutations in the ATP2A2 gene encoding SERCA2 protein, one of the SARCOPLASMIC RETICULUM CALCIUM-TRANSPORTING ATPASES. The condition is similar, clinically and histologically, to BENIGN FAMILIAL PEMPHIGUS, another autosomal dominant skin disorder. Both diseases have defective calcium pumps (CALCIUM-TRANSPORTING ATPASES) and unstable desmosomal adhesion junctions (DESMOSOMES) between KERATINOCYTES.
Identifier: DOID:2734
Synonyms: acantholytic dyskeratotic epidermal nevi; Acantholytic Dyskeratotic Epidermal Nevus; DAR; Darier's Disease; Darier disease; Dariers Disease
Parent terms: is a keratosis; is a Genetic Skin Diseases

Genes annotated directly (1):
- ATP2A2 (ATPase sarcoplasmic/endoplasmic reticulum Ca2+ transporting 2): confidence 5, MedlinePlus
